Disease: infantile liver failure syndrome
Species: Xenopus tropicalis
Database: Alliance of Genome Resources disease annotations
Description: A syndrome that is characterized by acute liver failure, that occurs in the first year of life, which manifests with failure to thrive, hypotonia, moderate global developmental delay, seizures, abnormal liver function tests, microcytic anemia and elevated serum lactate.
Identifier: DOID:0080716
Parent terms: is a syndrome; is a Acute Liver Failure
Child terms with annotated genes: infantile liver failure syndrome 1 (1)
Evidence codes: IEA electronic annotation

Associated genes (3):
- nbas (NBAS subunit of NRZ tethering complex): implicated via orthology, IEA based on NBAS (Hsa)
- rint1 (RAD50 interactor 1): implicated via orthology, IEA based on RINT1 (Hsa)
- trmu (tRNA mitochondrial 2-thiouridylase): implicated via orthology, IEA based on TRMU (Hsa)

Further genes annotated to more specific terms (1):
- lars1 (leucyl-tRNA synthetase 1)
